# commissural neuron differentiation in spinal cord

Organism: Canis lupus familiaris
Source: Gene Ontology annotations
Aspect: biological process
Evidence codes: IBA biological aspect of ancestor; IEA electronic annotation

The process in which neuroepithelial cells in the ventral neural tube acquire specialized structural and/or functional features of commissural neurons. Commissural neurons in both vertebrates and invertebrates transfer information from one side of their bodies to the other through the midline. Differentiation includes the processes involved in commitment of a cell to a specific fate.

Genes annotated directly (1):
- DRAXIN (dorsal inhibitory axon guidance protein): involved in, IBA; IEA

Identifier: GO:0021528
Parent terms: is a cell differentiation in spinal cord; is a central nervous system neuron differentiation
